Relations of Homo sapiens PEG10 in curated interaction databases, through Pathway Commons

PEG10 interacts with ABCE1 (BioGRID) [PMID 25659154]; ACBD5 (BioGRID) [PMID 34079125]; ACTB (BioGRID) [PMID 34467244]; ACVR1 (BioGRID) [PMID 15611116]; ACVR1B (BioGRID) [PMID 15611116]; ACVR2A (BioGRID) [PMID 15611116]; ACVR2B (BioGRID) [PMID 15611116]; ACVRL1 (BioGRID) [PMID 15611116]; AP3D1 (BioGRID) [PMID 34467244]; ATF2 (BIND) [PMID 15546613]; ATXN10 (BioGRID) [PMID 34467244]; ATXN2 (BioGRID) [PMID 34467244]; ATXN2L (BioGRID) [PMID 34467244]; BAG1 (BioGRID) [PMID 22863883]; BMPR1A (BioGRID) [PMID 15611116]; BMPR1B (BioGRID) [PMID 15611116]; CALCOCO2 (IntAct/BioGRID) [PMID 25416956, 31515488]; CCDC88A (BioGRID) [PMID 34467244]; CCNF (BioGRID) [PMID 36114006]; CDK6 (IntAct/BioGRID) [PMID 32707033]; CEP290 (IntAct/BioGRID) [PMID 26186194, 28514442, 33961781]; CLIP4 (IntAct/BioGRID) [PMID 23414517]; CLU (IntAct) [PMID 31413325]; COL1A1 (BioGRID) [PMID 33961781]; COMT (BioGRID) [PMID 34467244].
PEG10 interacts with CUL3 (BioGRID) [PMID 35563538]; DAZL (BioGRID) [PMID 29395067]; DISC1 (IntAct) [PMID 31413325]; DNAJC7 (BioGRID) [PMID 33957083]; DOT1L (BioGRID) [PMID 35850772]; E2F1 (BIND) [PMID 11799067]; E2F4 (BIND) [PMID 11799067, 15525513, 15782160]; EXOSC5 (IntAct/BioGRID) [PMID 32296183, 34133714]; FLI1 (BIND) [PMID 15735734]; GATA3 (IntAct/BioGRID) [PMID 35140242]; GCM1 (BIND) [PMID 15864327]; HDLBP (BioGRID) [PMID 36244648]; HMGCS1 (BioGRID) [PMID 22939629]; HNRNPH1 (BioGRID) [PMID 22863883]; HNRNPUL1 (BioGRID) [PMID 22863883]; IFI16 (IntAct/BioGRID) [PMID 25665578]; IMMP1L (IntAct/BioGRID) [PMID 31617661]; IMMP2L (IntAct/BioGRID) [PMID 31617661]; IQCB1 (IntAct/BioGRID) [PMID 26186194, 28514442, 33961781]; IRF4 (IntAct/BioGRID) [PMID 21903422]; JUN (BIND) [PMID 15546613]; KMT2A (BIND) [PMID 15960974]; LAMTOR5 (IntAct/BioGRID) [PMID 23414517]; LDOC1 (IntAct/BioGRID) [PMID 25416956, 26186194, 28514442, 31515488, 32296183, 33961781]; LIN28A (IntAct) [PMID 34816099].
PEG10 interacts with LNX2 (IntAct/BioGRID) [PMID 21516116, 29892012, 31515488]; MAD2L2 (BioGRID) [PMID 30154076]; MAP1B (BioGRID) [PMID 35777956]; MAP6 (BioGRID) [PMID 34467244]; MAPT (BioGRID) [PMID 23666762]; MEN1 (BioGRID) [PMID 35850772]; MIB1 (BioGRID) [PMID 31462741]; MOB3C (BioGRID) [PMID 37536630]; NANOG (BioGRID) [PMID 26687479]; NEURL4 (IntAct) [PMID 29426014]; NONO (BioGRID) [PMID 34467244]; NPL (BioGRID) [PMID 26186194, 33961781]; NPM1 (BioGRID) [PMID 34079125]; NXF1 (BioGRID) [PMID 34133714]; PLEKHA4 (BioGRID) [PMID 31091453]; POLR2A (BIND) [PMID 15899964]; POU5F1 (BioGRID) [PMID 26687479]; PRRC2A (BioGRID) [PMID 29395067]; PSPC1 (BioGRID) [PMID 34467244]; PXMP2 (BioGRID) [PMID 34079125]; R3HDM2 (BioGRID) [PMID 29395067]; RAB3IP (IntAct/BioGRID) [PMID 32296183]; RABL6 (BioGRID) [PMID 34467244]; RAF1 (BioGRID) [PMID 36244648]; RARA (BioGRID) [PMID 34079125].
PEG10 interacts with RBFOX2 (BioGRID) [PMID 34133714]; RBL2 (BIND) [PMID 15525513]; RBM14 (BioGRID) [PMID 34467244]; RBM25 (BioGRID) [PMID 34467244]; RBM47 (BioGRID) [PMID 29395067]; RBMS1 (BioGRID) [PMID 29395067]; RC3H1 (BioGRID) [PMID 26170170]; RNF181 (IntAct/BioGRID) [PMID 21988832]; RNF2 (BioGRID) [PMID 12589020]; RTL8A (IntAct/BioGRID) [PMID 26186194, 28514442, 32296183, 33961781]; RTL8B (IntAct/BioGRID) [PMID 25416956, 26186194, 28514442, 32296183, 33961781]; RTL8C (IntAct/BioGRID) [PMID 25416956, 26186194, 28514442, 32296183, 33961781]; SFPQ (BioGRID) [PMID 34467244]; SIAH1 (IntAct/BioGRID/HPRD) [PMID 12810624, 25416956]; SIAH2 (BioGRID/HPRD) [PMID 12810624]; SIM2 (BIND) [PMID 11782478]; SMAP2 (BioGRID) [PMID 29395067]; SMCHD1 (BioGRID) [PMID 34133714]; SNRPA (BioGRID) [PMID 34133714]; SNW1 (BioGRID) [PMID 34133714]; SNX12 (BioGRID) [PMID 33961781]; SRGAP1 (BioGRID) [PMID 34467244]; SUZ12 (BIND) [PMID 15225548]; TAF1 (BIND) [PMID 15899964]; TAX1BP1 (BioGRID) [PMID 33545068].
PEG10 interacts with TCAF1 (IntAct/BioGRID) [PMID 28514442, 34467244]; TGFBR1 (BioGRID) [PMID 15611116]; TGFBR2 (BioGRID) [PMID 15611116]; TIPARP (BioGRID) [PMID 35439318]; TMPO (BioGRID) [PMID 28902428]; TOLLIP (IntAct/BioGRID) [PMID 21903422]; TRIM67 (BioGRID) [PMID 36215168]; TSG101 (BioGRID) [PMID 30450735]; UBAP2L (BioGRID) [PMID 29395067]; UBE2I (BioGRID) [PMID 34133714]; UBE2O (BioGRID) [PMID 36273042]; UBQLN2 (BioGRID) [PMID 33277362]; UPF1 (BioGRID) [PMID 34467244]; USP9X (IntAct/BioGRID) [PMID 26186194, 28514442, 33961781]; VIRMA (BioGRID) [PMID 29507755]; VPS26C (IntAct) [PMID 35914814]; YBX1 (IntAct) [PMID 25497084]; YWHAG (BioGRID) [PMID 34133714]; ZNF512B (IntAct/BioGRID) [PMID 15231748]; ZRANB1 (BioGRID) [PMID 35944360].